Organism: Mus musculus
Source: MSigDB 2026.2.Mm, Mammalian Phenotype Ontology

Members (6):
Tnfsf10, Zfp36, Sod3, Il1r2, Fas, Tnf

Set: MP_INCREASED_SYNOVIAL_PANNUS_FORMATION
increase in the formation of a structure composed of neovascular tissue, proliferating synovial cells, inflammatory cells, and cellulose that has tumor-like features and is located above the synovial lining of a joint
Exact source: MP:0014708
